# ITGAV

Organism: Homo sapiens
Source: Enrichr library BioPlex 2017
Set type: proteins that physically interact with the named protein or belong to its complex
Resource: http://bioplex.hms.harvard.edu/

Genes (18):
- B3GNT2 (UDP-GlcNAc:betaGal beta-1,3-N-acetylglucosaminyltransferase 2)
- DEFA1 (defensin alpha 1)
- DPEP2 (dipeptidase 2)
- EDIL3 (EGF like and discoidin domains 3)
- FCGR3B (Fc gamma receptor IIIb)
- FUT8 (fucosyltransferase 8)
- GGH (gamma-glutamyl hydrolase)
- INSL5 (insulin like 5)
- LYZL2 (lysozyme like 2)
- NAAA (N-acylethanolamine acid amidase)
- PTCH1 (patched 1)
- ST3GAL1 (ST3 beta-galactoside alpha-2,3-sialyltransferase 1)
- ST8SIA4 (ST8 alpha-N-acetyl-neuraminide alpha-2,8-sialyltransferase 4)
- SUSD4 (sushi domain containing 4)
- TAFAZZIN (tafazzin, phospholipid-lysophospholipid transacylase)
- TCTN2 (tectonic family member 2)
- TMEM25 (transmembrane protein 25)
- TNFSF13B (TNF superfamily member 13b)
